Organism: Danio rerio
Source: Alliance of Genome Resources disease annotations
Evidence codes: IEA electronic annotation

Associated genes (1):
- cfap57 (cilia and flagella associated protein 57): implicated via orthology, IEA based on CFAP57 (Hsa)

Disease: spermatogenic failure 95
A spermatogenic failure characterized by multiple morphologic abnormalities of the sperm flagella and markedly reduced progressive sperm motility that has material basis in homozygous mutation in the CFAP57 gene on chromosome 1p34.2.
Identifier: DOID:0070594
Synonyms: CFAP57-RELATED DISORDER; SPGF95
Parent terms: is a autosomal recessive disease; is a spermatogenic failure
